Organism: Homo sapiens
Source: miEAA, NPInter precursor

microRNAs (3):
hsa-mir-30c-1, hsa-mir-411, hsa-mir-421

microRNA set: S100A10
